Gene list: Lung V2 (HLCA)-ann Level 4-Goblet
Species: Homo sapiens
Database: Enrichr library Azimuth 2023
Set type: marker genes of a cell type
Resource: https://azimuth.hubmapconsortium.org/

Genes (9):
- BPIFB1 (BPI fold containing family B member 1)
- C3 (complement C3)
- CEACAM6 (CEA cell adhesion molecule 6)
- CYP2F1 (cytochrome P450 family 2 subfamily F member 1)
- LCN2 (lipocalin 2)
- MSMB (microseminoprotein beta)
- MUC5AC (mucin 5AC, oligomeric mucus/gel-forming)
- PIGR (polymeric immunoglobulin receptor)
- TSPAN8 (tetraspanin 8)
